microRNA set: C8orf33
Species: Homo sapiens
Database: miEAA, NPInter mature

microRNAs (43):
- hsa-miR-520a-3p
- hsa-miR-1233-3p
- hsa-miR-195-3p
- hsa-miR-448
- hsa-miR-874-3p
- hsa-miR-502-3p
- hsa-miR-877-3p
- hsa-miR-4303
- hsa-miR-198
- hsa-miR-519e-3p
- hsa-miR-193a-3p
- hsa-miR-1262
- hsa-miR-22-3p
- hsa-miR-596
- hsa-miR-3158-3p
- hsa-miR-515-3p
- hsa-miR-525-3p
- hsa-miR-23b-3p
- hsa-miR-4324
- hsa-miR-3175
- hsa-miR-759
- hsa-miR-219a-1-3p
- hsa-miR-129-1-3p
- hsa-miR-2115-3p
- hsa-miR-494-3p
- hsa-miR-744-3p
- hsa-miR-15b-3p
- hsa-miR-324-3p
- hsa-miR-500a-3p
- hsa-miR-3183
- hsa-miR-4311
- hsa-miR-16-2-3p
- hsa-miR-501-3p
- hsa-miR-129-2-3p
- hsa-miR-16-1-3p
- hsa-miR-497-3p
- hsa-miR-607
- hsa-miR-338-3p
- hsa-miR-139-3p
- hsa-miR-548u
- hsa-miR-323a-3p
- hsa-miR-15a-3p
- hsa-miR-424-3p
